glutamate degradation III (via 4-aminobutyrate)
Mus musculus, MouseCyc, ConsensusPathDB

Genes (4):
- Abat (4-aminobutyrate aminotransferase)
- Aldh5a1 (aldhehyde dehydrogenase family 5, subfamily A1)
- Gad1 (glutamate decarboxylase 1)
- Gad2 (glutamic acid decarboxylase 2)
